Organism: Homo sapiens
Source: Enrichr library IDG Drug Targets 2022
Set type: protein targets of a drug or compound
Resource: https://drugcentral.org/

Genes (29):
ABCC5, ADORA1, ADORA2A, ADRA1B, IDO2, KCNH2, PDE10A, PDE11A, PDE1A, PDE1B, PDE1C, PDE2A, PDE3A, PDE3B, PDE4A, PDE4B, PDE4C, PDE4D, PDE5A, PDE6A, PDE6B, PDE6C, PDE6D, PDE6G, PDE6H,
PDE7A, PDE8A, PDE9A, SLCO1B3

Set: Sildenafil
